Organism: Homo sapiens
Source: TFLink, small- and large-scale evidence (part 2 of 4)

Targets, continued:
EDNRB, EDRF1, EEA1, EED, EEF1A1, EEF1A2, EEF1AKMT1, EEF1AKMT2, EEF1AKMT3, EEF1AKMT4, EEF1AKMT4-ECE2, EEF1B2, EEF1D, EEF1E1, EEF1E1-BLOC1S5, EEF1G, EEF2, EEF2K, EEF2KMT, EEFSEC, EEIG1, EEIG2, EEPD1, EFCAB10, EFCAB11,
EFCAB12, EFCAB13, EFCAB14, EFCAB5, EFCAB6, EFCAB7, EFCC1, EFEMP1, EFEMP2, EFHB, EFHC1, EFHD1, EFHD2, EFL1, EFNA1, EFNA3, EFNA4, EFNA5, EFNB1, EFNB2, EFNB3, EFR3A, EFR3B, EFS, EFTUD2,
EGF, EGFL8, EGFLAM, EGFR, EGLN1, EGLN2, EGLN3, EGR1, EGR2, EGR3, EGR4, EHBP1, EHBP1L1, EHD1, EHD2, EHD3, EHD4, EHF, EHHADH, EHMT1, EHMT2, EI24, EID1, EID2B, EID3,
EIF1, EIF1AD, EIF1AX, EIF1AY, EIF1B, EIF2A, EIF2AK1, EIF2AK2, EIF2AK3, EIF2AK4, EIF2B1, EIF2B2, EIF2B3, EIF2B4, EIF2B5, EIF2D, EIF2S1, EIF2S2, EIF2S3, EIF3A, EIF3B, EIF3D, EIF3E, EIF3F, EIF3G,
EIF3H, EIF3I, EIF3J, EIF3K, EIF3L, EIF3M, EIF4A1, EIF4A2, EIF4A3, EIF4B, EIF4E, EIF4E1B, EIF4E2, EIF4E3, EIF4EBP2, EIF4EBP3, EIF4ENIF1, EIF4G1, EIF4G2, EIF4G3, EIF4H, EIF5, EIF5A, EIF5A2, EIF5B,
EIF6, EIPR1, ELAC1, ELAC2, ELANE, ELAPOR1, ELAPOR2, ELAVL1, ELAVL2, ELAVL3, ELAVL4, ELF1, ELF2, ELF3, ELF4, ELFN2, ELK1, ELK3, ELK4, ELL, ELL2, ELL3, ELMO1, ELMO2, ELMO3,
ELMOD1, ELMOD2, ELMOD3, ELN, ELOA, ELOA2, ELOB, ELOC, ELOF1, ELOVL1, ELOVL2, ELOVL3, ELOVL4, ELOVL5, ELOVL6, ELP1, ELP2, ELP3, ELP4, ELP5, ELP6, ELSPBP1, EMB, EMC1, EMC10,
EMC2, EMC3, EMC4, EMC6, EMC7, EMC8, EMC9, EMD, EME1, EME2, EMG1, EMILIN2, EMILIN3, EML1, EML2, EML3, EML4, EML5, EML6, EMP1, EMP2, EMP3, EMSY, EMX1, EMX2,
EN1, EN2, ENAH, ENAM, ENC1, ENDOD1, ENDOG, ENDOV, ENG, ENGASE, ENKD1, ENKUR, ENO1, ENO2, ENO3, ENO4, ENOPH1, ENOSF1, ENOX1, ENOX2, ENPP1, ENPP2, ENPP3, ENPP4, ENPP5,
ENSA, ENTPD1, ENTPD2, ENTPD4, ENTPD5, ENTPD6, ENTPD7, ENTPD8, ENTR1, ENTREP1, ENTREP2, ENTREP3, ENY2, EOGT, EOLA1, EOLA2, EP300, EP400, EP400P1, EPAS1, EPB41, EPB41L1, EPB41L2, EPB41L3, EPB41L4A,
EPB41L4B, EPB41L5, EPB42, EPC1, EPC2, EPCAM, EPDR1, EPG5, EPGN, EPHA1, EPHA2, EPHA3, EPHA4, EPHA5, EPHA6, EPHA7, EPHB1, EPHB2, EPHB3, EPHB4, EPHB6, EPHX2, EPHX3, EPM2A, EPM2AIP1,
EPN1, EPN2, EPN3, EPO, EPOR, EPPK1, EPRS1, EPS15, EPS15L1, EPS8, EPS8L1, EPS8L2, EPS8L3, EPSTI1, EPX, EPYC, ERAL1, ERAP1, ERAP2, ERBB2, ERBB3, ERBIN, ERC1, ERC2, ERCC1,
ERCC2, ERCC3, ERCC4, ERCC5, ERCC6, ERCC6L, ERCC6L2, ERCC8, EREG, ERF, ERFE, ERG, ERG28, ERGIC1, ERGIC2, ERGIC3, ERH, ERI1, ERI2, ERI3, ERICH1, ERICH5, ERICH6, ERLEC1, ERLIN1,
ERLIN2, ERLN, ERMAP, ERMARD, ERMN, ERMP1, ERN1, ERO1A, ERO1B, ERP27, ERP29, ERP44, ERRFI1, ERV3-1, ERVK3-1, ERVMER34-1, ESAM, ESCO1, ESCO2, ESD, ESF1, ESM1, ESPL1, ESPN, ESR1,
ESR2, ESRP1, ESRP2, ESRRA, ESRRG, ESS2, ESYT1, ESYT2, ESYT3, ETAA1, ETF1, ETFA, ETFB, ETFBKMT, ETFDH, ETFRF1, ETHE1, ETNK1, ETNK2, ETNPPL, ETS1, ETS2, ETV1, ETV2, ETV3,
ETV4, ETV5, ETV6, EVA1A, EVA1B, EVA1C, EVC, EVI2A, EVI2B, EVI5, EVI5L, EVL, EVPL, EVPLL, EVX1, EVX2, EWSR1, EXD1, EXD2, EXD3, EXO1, EXO5, EXOC1, EXOC1L, EXOC2,
EXOC3, EXOC3L1, EXOC3L2, EXOC3L4, EXOC4, EXOC5, EXOC6B, EXOC7, EXOC8, EXOG, EXOSC1, EXOSC10, EXOSC2, EXOSC3, EXOSC4, EXOSC5, EXOSC6, EXOSC7, EXOSC8, EXOSC9, EXPH5, EXT1, EXT2, EXTL1, EXTL2,
EXTL3, EYA1, EYA2, EYA3, EYA4, EYS, EZH1, EZH2, EZR, F11, F11R, F12, F13A1, F2, F2R, F2RL1, F2RL2, F2RL3, F3, F5, F8, FA2H, FAABTP, FAAH, FAAH2,
FAAP100, FAAP20, FAAP24, FABP12, FABP3, FABP4, FABP5, FABP6, FADD, FADS1, FADS2, FADS3, FAF1, FAF2, FAH, FAHD1, FAHD2A, FAHD2B, FAIM, FAM107A, FAM107B, FAM110A, FAM110C, FAM111A, FAM111B,
FAM114A1, FAM114A2, FAM117A, FAM117B, FAM120A, FAM120AOS, FAM120B, FAM120C, FAM124A, FAM131A, FAM131B, FAM131C, FAM133A, FAM133B, FAM135A, FAM13A, FAM13B, FAM13C, FAM149A, FAM149B1, FAM151B, FAM156A, FAM161A, FAM161B, FAM162A,
FAM167A, FAM168A, FAM168B, FAM169A, FAM171A1, FAM171A2, FAM171B, FAM174A, FAM174B, FAM174C, FAM177A1, FAM177B, FAM178B, FAM181B, FAM182B, FAM184A, FAM185A, FAM186A, FAM187A, FAM193A, FAM193B, FAM194C, FAM199X, FAM204A, FAM20A,
FAM20B, FAM20C, FAM216A, FAM217B, FAM218A, FAM219A, FAM219B, FAM220A, FAM221A, FAM221B, FAM222A, FAM222B, FAM227A, FAM227B, FAM228A, FAM228B, FAM229A, FAM229B, FAM234A, FAM234B, FAM241A, FAM241B, FAM24B, FAM25A, FAM25C,
FAM25G, FAM32A, FAM3A, FAM3B, FAM3C, FAM43A, FAM43B, FAM47E, FAM50A, FAM50B, FAM53A, FAM53B, FAM53C, FAM76A, FAM76B, FAM78B, FAM81A, FAM89A, FAM89B, FAM8A1, FAM91A1, FAM9A, FAM9B, FAN1, FANCA,
FANCB, FANCC, FANCD2, FANCD2OS, FANCE, FANCG, FANCI, FANCL, FANCM, FANK1, FAP, FAR1, FAR2, FARP1, FARP2, FARS2, FARSA, FARSB, FAS, FASN, FASTK, FASTKD1, FASTKD3, FASTKD4, FASTKD5,
FAT1, FAT2, FAT3, FAT4, FAU, FAXC, FAXDC2, FBF1, FBH1, FBL, FBLIM1, FBLN1, FBLN2, FBLN7, FBN1, FBN2, FBN3, FBP1, FBRS, FBRSL1, FBXL12, FBXL13, FBXL14, FBXL15, FBXL16,
FBXL17, FBXL18, FBXL19, FBXL2, FBXL20, FBXL3, FBXL4, FBXL5, FBXL6, FBXL7, FBXL8, FBXL9P, FBXO10, FBXO11, FBXO15, FBXO16, FBXO17, FBXO2, FBXO21, FBXO22, FBXO24, FBXO27, FBXO28, FBXO3, FBXO30,
FBXO31, FBXO32, FBXO33, FBXO34, FBXO36, FBXO38, FBXO39, FBXO4, FBXO41, FBXO42, FBXO43, FBXO44, FBXO45, FBXO46, FBXO47, FBXO48, FBXO5, FBXO6, FBXO7, FBXO8, FBXO9, FBXW11, FBXW2, FBXW4, FBXW5,
FBXW7, FBXW8, FBXW9, FCF1, FCGRT, FCHO1, FCHO2, FCHSD1, FCHSD2, FCMR, FCRL1, FCRL4, FCRL6, FCRLA, FCRLB, FCSK, FDFT1, FDPS, FDX1, FDX2, FDXACB1, FDXR, FECH, FEM1A, FEM1B,
FEM1C, FEN1, FER, FERMT1, FERMT2, FERMT3, FERRY3, FES, FETUB, FEV, FEZ1, FEZ2, FFAR2, FFAR4, FGB, FGD3, FGD4, FGD6, FGF1, FGF11, FGF12, FGF13, FGF14, FGF16, FGF17,
FGF18, FGF19, FGF2, FGF20, FGF22, FGF5, FGF7, FGF8, FGF9, FGFBP2, FGFBP3, FGFR1, FGFR1OP2, FGFR2, FGFR3, FGFR4, FGFRL1, FGGY, FGL1, FH, FHAD1, FHDC1, FHIP1A, FHIP1B, FHIP2A,
FHIP2B, FHIT, FHL1, FHL2, FHL3, FHOD1, FHOD3, FIBCD1, FIBP, FICD, FIG4, FIGN, FIGNL1, FILIP1, FILIP1L, FIMP1, FIP1L1, FIRRM, FIS1, FITM2, FIZ1, FJX1, FKBP10, FKBP14, FKBP15,
FKBP1A, FKBP1B, FKBP2, FKBP3, FKBP4, FKBP5, FKBP7, FKBP8, FKBP9, FKBPL, FKRP, FKSG49, FKTN, FLAD1, FLCN, FLI1, FLII, FLJ20019, FLNA, FLNB, FLNC, FLOT1, FLOT2, FLRT2, FLRT3,
FLT1, FLT3LG, FLT4, FLVCR1, FLVCR2, FLYWCH1, FLYWCH2, FMC1, FMN1, FMNL1, FMNL2, FMNL3, FMO1, FMO4, FMO5, FMR1, FN1, FN3K, FN3KRP, FNBP1, FNBP1L, FNBP4, FNDC11, FNDC3A, FNDC3B,
FNDC5, FNDC7, FNDC8, FNIP1, FNIP2, FNTA, FNTB, FOCAD, FOLR1, FOLR3, FOS, FOSB, FOSL1, FOSL2, FOXA1, FOXA2, FOXA3, FOXB1, FOXB2, FOXC1, FOXD1, FOXD3, FOXF1, FOXF2, FOXG1,
FOXH1, FOXI2, FOXI3, FOXJ1, FOXJ2, FOXJ3, FOXK1, FOXK2, FOXL1, FOXL2, FOXM1, FOXN2, FOXN3, FOXN4, FOXO1, FOXO3, FOXO4, FOXO6, FOXP1, FOXP2, FOXP3, FOXP4, FOXQ1, FOXRED1, FOXRED2,
FOXS1, FPGS, FPGT, FPR1, FPR2, FRA10AC1, FRAS1, FRAT1, FRAT2, FREM1, FRG1, FRK, FRMD1, FRMD3, FRMD4A, FRMD4B, FRMD5, FRMD6, FRMD8, FRMPD1, FRMPD2, FRRS1, FRS2, FRS3, FRY,
FRYL, FSAF1, FSCN1, FSD1, FSD1L, FSD2, FSIP1, FST, FSTL1, FSTL3, FSTL4, FSTL5, FTCD, FTCDNL1, FTH1, FTL, FTO, FTSJ1, FTSJ3, FUBP1, FUBP3, FUCA1, FUCA2, FUNDC1, FUNDC2,
FURIN, FUS, FUT2, FUT3, FUT8, FUZ, FXN, FXR1, FXR2, FXYD2, FXYD3, FXYD5, FXYD6, FXYD7, FYB1, FYB2, FYCO1, FYN, FYRD1, FYTTD1, FZD1, FZD2, FZD3, FZD4, FZD5,
FZD6, FZD7, FZD8, FZD9, FZR1, G0S2, G2E3, G3BP1, G3BP2, G6PC3, G6PD, GAA, GAB1, GAB2, GAB3, GABARAP, GABARAPL1, GABARAPL2, GABBR1, GABBR2, GABPA, GABPB1, GABPB2, GABRA5, GABRB3,
GABRE, GABRP, GAD1, GAD2, GADD45A, GADD45B, GADD45G, GADD45GIP1, GADL1, GAK, GAL, GAL3ST1, GAL3ST4, GALC, GALE, GALK1, GALK2, GALM, GALNS, GALNT1, GALNT10, GALNT11, GALNT12, GALNT13, GALNT14,
GALNT16, GALNT18, GALNT2, GALNT3, GALNT4, GALNT5, GALNT6, GALNT7, GALNT8, GALNT9, GALR1, GALR2, GALT, GAMT, GAN, GANAB, GANC, GAP43, GAPDH, GAPVD1, GAR1, GAREM1, GAREM2, GARIN1B, GARIN2,
GARIN5A, GARIN5B, GARNL3, GARRE1, GARS1, GART, GAS1, GAS2, GAS2L1, GAS2L3, GAS7, GASK1A, GASK1B, GAST, GATA2, GATA3, GATA4, GATA5, GATA6, GATAD1, GATAD2A, GATAD2B, GATB, GATC, GATD1,
GATD3B, GATM, GBA1, GBA2, GBE1, GBF1, GBGT1, GBP1, GBP2, GBP3, GBP6, GBX1, GC, GCA, GCAT, GCC1, GCC2, GCDH, GCFC2, GCG, GCGR, GCH1, GCHFR, GCK, GCLC,
GCLM, GCN1, GCNT1, GCNT2, GCNT3, GCSH, GDA, GDAP1, GDAP1L1, GDAP2, GDE1, GDF1, GDF11, GDF15, GDF5, GDF6, GDF9, GDI1, GDI2, GDPD1, GDPD2, GDPD3, GDPD4, GDPD5, GDPGP1,
GEM, GEMIN2, GEMIN4, GEMIN5, GEMIN6, GEMIN7, GEMIN8, GEN1, GET1, GET3, GET4, GFAP, GFER, GFI1, GFI1B, GFM1, GFM2, GFOD1, GFOD2, GFPT1, GFPT2, GFRA2, GFRA3, GFRA4, GFUS,
GGA1, GGA2, GGA3, GGACT, GGCT, GGCX, GGH, GGN, GGNBP2, GGPS1, GGT1, GGT5, GGT6, GGT7, GGTLC2, GH1, GH2, GHDC, GHITM, GHR, GHRHR, GHRL, GID4, GID8, GIGYF2,
GIMAP8, GIMD1, GIN1, GINM1, GINS1, GINS2, GINS3, GINS4, GIPC1, GIPC2, GIPR, GIT1, GIT2, GJA1, GJA3, GJA5, GJB2, GJB3, GJC1, GJC3, GK, GK5, GKAP1, GLA, GLB1,
GLB1L, GLB1L3, GLCCI1, GLCE, GLDC, GLDN, GLE1, GLG1, GLI1, GLI2, GLI3, GLI4, GLIPR1, GLIPR1L1, GLIPR1L2, GLIPR2, GLIS1, GLIS2, GLIS3, GLMN, GLMP, GLO1, GLOD4, GLOD5, GLP2R,
GLRA2, GLRA3, GLRB, GLRX, GLRX2, GLRX3, GLRX5, GLS, GLS2, GLT8D1, GLT8D2, GLTP, GLUD1, GLUL, GLYATL1, GLYATL2, GLYCTK, GLYR1, GM2A, GMCL1, GMDS, GMEB1, GMEB2, GMFB, GMFG,
GMIP, GMNC, GMNN, GMPPA, GMPPB, GMPR, GMPR2, GMPS, GNA11, GNA12, GNA13, GNA15, GNAI1, GNAI2, GNAI3, GNAL, GNAO1, GNAQ, GNAS, GNAZ, GNB1, GNB1L, GNB2, GNB5, GNE,
GNG10, GNG13, GNG2, GNG3, GNG4, GNG5, GNG7, GNGT2, GNL1, GNL2, GNL3, GNL3L, GNMT, GNPAT, GNPDA1, GNPDA2, GNPNAT1, GNPTAB, GNPTG, GNS, GOLGA1, GOLGA2, GOLGA3, GOLGA4, GOLGA5,
GOLGA7, GOLGA7B, GOLGA8A, GOLGA8B, GOLGB1, GOLIM4, GOLM1, GOLM2, GOLPH3, GOLPH3L, GOLT1A, GOLT1B, GON4L, GON7, GOPC, GORAB, GORASP1, GORASP2, GOSR1, GOSR2, GOT1, GOT2, GPA33, GPAA1, GPALPP1,
GPAM, GPANK1, GPAT3, GPAT4, GPATCH11, GPATCH2, GPATCH2L, GPATCH3, GPATCH4, GPATCH8, GPBAR1, GPBP1, GPBP1L1, GPC1, GPC2, GPC4, GPC5, GPC6, GPCPD1, GPD1, GPD1L, GPD2, GPER1, GPHA2, GPHN,
GPHRA, GPHRB, GPI, GPKOW, GPLD1, GPM6B, GPN1, GPN2, GPN3, GPNMB, GPR107, GPR108, GPR132, GPR137, GPR137C, GPR141, GPR143, GPR146, GPR149, GPR153, GPR155, GPR156, GPR157, GPR158, GPR160,
GPR161, GPR17, GPR173, GPR176, GPR180, GPR183, GPR19, GPR21, GPR27, GPR3, GPR35, GPR37, GPR37L1, GPR39, GPR4, GPR50, GPR55, GPR63, GPR68, GPR78, GPR85, GPR87, GPRASP3, GPRC5A, GPRC5B,
GPRC5C, GPRIN1, GPRIN2, GPRIN3, GPS1, GPS2, GPSM1, GPSM2, GPSM3, GPT, GPT2, GPX1, GPX2, GPX3, GPX4, GPX5, GPX8, GRAMD1A, GRAMD1B, GRAMD1C, GRAMD2A, GRAMD2B, GRAMD4, GRAP2, GRB10,
GRB14, GRB2, GRB7, GREB1, GREB1L, GRHL1, GRHL2, GRHL3, GRHPR, GRIA4, GRID1, GRIFIN, GRIK4, GRIN2A, GRIN2B, GRIN2C, GRIN3A, GRIN3B, GRINA, GRIP1, GRIP2, GRIPAP1, GRK1, GRK2, GRK3,
GRK4, GRK5, GRK6, GRM2, GRM4, GRN, GRPEL1, GRPEL2, GRPR, GRSF1, GRTP1, GRWD1, GRXCR2, GSAP, GSC, GSDMA, GSDMC, GSDMD, GSDME, GSE1, GSG1, GSK3A, GSK3B, GSKIP, GSN,
GSPT1, GSPT2, GSR, GSS, GSTA4, GSTA5, GSTCD, GSTK1, GSTM2, GSTM3, GSTM4, GSTO1, GSTO2, GSTP1, GSTZ1, GSX2, GTF2A1, GTF2A2, GTF2B, GTF2E1, GTF2E2, GTF2F1, GTF2F2, GTF2H1, GTF2H2C,
GTF2H3, GTF2H4, GTF2H5, GTF2I, GTF2IRD1, GTF2IRD2B, GTF3C1, GTF3C2, GTF3C3, GTF3C4, GTF3C5, GTF3C6, GTPBP1, GTPBP10, GTPBP2, GTPBP3, GTPBP4, GTPBP6, GTPBP8, GTSE1, GTSF1, GTSF1L, GUCA2A, GUCD1, GUCY1A1,
GUCY1B1, GUF1, GUK1, GULP1, GUSB, GVQW3, GXYLT1, GXYLT2, GYG1, GYG2, GYS1, GZF1, GZMK, H1-10, H1-2, H1-3, H1-4, H1-5, H2AC11, H2AC12, H2AC14, H2AC18, H2AC20, H2AC21, H2AC25,
H2AC4, H2AC6, H2AC7, H2AJ, H2AX, H2AZ1, H2AZ2, H2BC11, H2BC12, H2BC13, H2BC14, H2BC15, H2BC17, H2BC18, H2BC21, H2BC26, H2BC4, H2BC5, H2BC9, H3-3A, H3C1, H3C15, H4C1, H6PD, HABP2,
HABP4, HACD1, HACD2, HACD3, HACE1, HACL1, HACL2, HADH, HADHA, HADHB, HAGH, HAGHL, HAL, HAND1, HAND2, HAO2, HAP1, HAPLN1, HAPSTR1, HARBI1, HARS1, HARS2, HAS2, HAS3, HASPIN,
HAT1, HAUS1, HAUS2, HAUS3, HAUS4, HAUS5, HAUS6, HAUS7, HAUS8, HAVCR1, HAVCR2, HAX1, HBEGF, HBP1, HBQ1, HBS1L, HCAR1, HCAR2, HCCS, HCFC1, HCFC1R1, HCFC2, HCLS1, HCN1, HCN2,
HCN3, HCRTR1, HDAC1, HDAC10, HDAC11, HDAC2, HDAC3, HDAC4, HDAC5, HDAC6, HDAC7, HDAC8, HDAC9, HDDC2, HDDC3, HDGF, HDGFL2, HDGFL3, HDHD2, HDHD3, HDHD5, HDIP1, HDLBP, HDX, HEATR1,
HEATR3, HEATR4, HEATR5A, HEATR5B, HEATR6, HEBP1, HEBP2, HECA, HECTD1, HECTD2, HECTD3, HECTD4, HECW1, HECW2, HEG1, HELB, HELLS, HELQ, HELZ, HELZ2, HEMK1, HEMK2, HEPACAM2, HEPH, HEPHL1,
HERC1, HERC3, HERC4, HERC5, HERC6, HERPUD1, HERPUD2, HES1, HES2, HES3, HES4, HES5, HES6, HES7, HESX1, HEXA, HEXB, HEXD, HEXIM1, HEXIM2, HEY1, HEY2, HEYL, HFM1, HGD,
HGFAC, HGH1, HGS, HGSNAT, HHAT, HHATL, HHIP, HHLA1, HIBADH, HIBCH, HIC1, HID1, HIF1A, HIF1AN, HIGD1A, HIGD2A, HIGD2B, HIKESHI, HILPDA, HINFP, HINT1, HINT2, HINT3, HIP1, HIP1R,
HIPK1, HIPK2, HIPK3, HIRA, HIRIP3, HIVEP1, HIVEP2, HIVEP3, HJURP, HJV, HK1, HK2, HKDC1, HLA-A, HLA-B, HLA-C, HLA-DMA, HLA-DOB, HLA-F, HLA-G, HLCS, HLF, HLTF, HLX, HM13,
HMBOX1, HMBS, HMCES, HMCN1, HMG20A, HMG20B, HMGA1, HMGA2, HMGB1, HMGB2, HMGB3, HMGCL, HMGCLL1, HMGCR, HMGCS1, HMGN1, HMGN2, HMGN3, HMGN4, HMGXB3, HMGXB4, HMMR, HMOX1, HMOX2, HMX1,
HNF4A, HNF4G, HNMT, HNRNPA0, HNRNPA1, HNRNPA2B1, HNRNPA3, HNRNPAB, HNRNPC, HNRNPD, HNRNPDL, HNRNPF, HNRNPH1, HNRNPH2, HNRNPH3, HNRNPK, HNRNPL, HNRNPLL, HNRNPM, HNRNPR, HNRNPU, HNRNPUL1, HNRNPUL2, HNRNPUL2-BSCL2, HOMER1,
HOMER2, HOMER3, HOMEZ, HOOK1, HOOK2, HOOK3, HOPX, HORMAD2, HOXA1, HOXA10, HOXA11, HOXA13, HOXA2, HOXA3, HOXA4, HOXA5, HOXA6, HOXA9, HOXB1, HOXB2, HOXB3, HOXB5, HOXB9, HOXC10, HOXC11,
HOXC12, HOXC13, HOXC5, HOXC6, HOXC9, HOXD10, HOXD11, HOXD12, HOXD13, HOXD8, HP1BP3, HPCA, HPCAL1, HPD, HPDL, HPF1, HPGD, HPN, HPRT1, HPS1, HPS3, HPS4, HPS5, HPS6, HPSE,
HPX, HR, HRAS, HRCT1, HRG, HRH1, HRH3, HRK, HROB, HS1BP3, HS2ST1, HS3ST1, HS3ST2, HS3ST3A1, HS3ST3B1, HS3ST5, HS3ST6, HS6ST1, HS6ST2, HSBP1, HSBP1L1, HSCB, HSD11B1L, HSD11B2, HSD17B1,
HSD17B10, HSD17B11, HSD17B12, HSD17B14, HSD17B2, HSD17B4, HSD17B6, HSD17B8, HSD3B7, HSDL1, HSDL2, HSF1, HSF2, HSF2BP, HSF4, HSF5, HSH2D, HSP90AA1, HSP90AB1, HSP90B1, HSPA12A, HSPA12B, HSPA13, HSPA14, HSPA1A,
HSPA1B, HSPA1L, HSPA2, HSPA4, HSPA4L, HSPA5, HSPA6, HSPA8, HSPA9, HSPB1, HSPB6, HSPB7, HSPB8, HSPBAP1, HSPBP1, HSPD1, HSPE1, HSPE1-MOB4, HSPG2, HSPH1, HTATIP2, HTATSF1, HTD2, HTN1, HTR1A,
HTR1D, HTR1E, HTR3A, HTR5A, HTR7, HTRA1, HTRA2, HTRA3, HTT, HUS1, HUWE1, HVCN1, HYAL1, HYAL2, HYAL3, HYCC1, HYCC2, HYDIN, HYI, HYKK, HYLS1, HYOU1, HYPK, IAH1, IARS1,
IARS2, IBA57, IBTK, ICA1, ICAM1, ICAM3, ICAM4, ICAM5, ICE1, ICE2, ICMT, ID1, ID2, ID3, ID4, IDE, IDH1, IDH2, IDH3A, IDH3B, IDH3G, IDI1, IDNK, IDO1, IDS,
IDUA, IER2, IER3, IER3IP1, IER5, IER5L, IFFO1, IFFO2, IFI16, IFI27L1, IFI30, IFI35, IFI44L, IFI6, IFIH1, IFIT1, IFIT2, IFIT5, IFITM1, IFITM10, IFITM2, IFITM3, IFITM5, IFNAR1, IFNAR2,
IFNGR1, IFNGR2, IFNLR1, IFRD1, IFRD2, IFT122, IFT140, IFT172, IFT20, IFT22, IFT25, IFT27, IFT38, IFT43, IFT46, IFT52, IFT54, IFT56, IFT57, IFT70A, IFT70B, IFT74, IFT80, IFT81, IFT88,
IFTAP, IGBP1, IGDCC3, IGDCC4, IGF1R, IGF2, IGF2BP1, IGF2BP2, IGF2BP3, IGF2R, IGFBP2, IGFBP3, IGFBP4, IGFBP5, IGFBP6, IGFBP7, IGFBPL1, IGFL4, IGFLR1, IGHMBP2, IGKC, IGKV6D-41, IGLV1-47, IGLV1-51, IGLV10-54,
IGLV3-10, IGLV3-12, IGLV3-19, IGLV3-21, IGLV3-22, IGLV4-3, IGLV6-57, IGLV9-49, IGSF1, IGSF10, IGSF11, IGSF22, IGSF3, IGSF8, IGSF9, IGSF9B, IK, IKBIP, IKBKB, IKBKE, IKBKG, IKZF1, IKZF2, IKZF3, IKZF4,
IKZF5, IL10RB, IL11, IL11RA, IL12A, IL12B, IL12RB1, IL13RA1, IL13RA2, IL15, IL15RA, IL16, IL17B, IL17C, IL17D, IL17RA, IL17RB, IL17RC, IL17RD, IL18, IL18R1, IL19, IL1A, IL1B, IL1R1,
IL1R2, IL1RAP, IL1RAPL2, IL1RN, IL2, IL20, IL21R, IL22RA1, IL23A, IL24, IL27, IL27RA, IL2RA, IL31RA, IL32, IL33R, IL36R, IL36RN, IL40, IL4I1, IL4R, IL5, IL5RA, IL6, IL6R,
IL6ST, IL7R, ILDR1, ILF2, ILF3, ILK, ILKAP, ILRUN, IMMP1L, IMMP2L, IMMT, IMP3, IMP4, IMPA1, IMPA2, IMPACT, IMPDH1, IMPDH2, IMPG1, INAFM1, INAVA, INCA1, INCENP, INF2, ING1,
ING2, ING3, ING4, ING5, INHA, INHBA, INHBE, INIP, INKA1, INKA2, INO80, INO80B, INO80B-WBP1, INO80C, INO80E, INPP1, INPP4A, INPP4B, INPP5A, INPP5B, INPP5D, INPP5E, INPP5F, INPP5J, INPP5K,
INPPL1, INSIG1, INSIG2, INSL4, INSL6, INSR, INSRR, INSYN2A, INSYN2B, INTS1, INTS10, INTS11, INTS12, INTS13, INTS14, INTS15, INTS2, INTS3, INTS4, INTS5, INTS6, INTS6L, INTS7, INTS8, INTS9,
INTU, INVS, IP6K1, IP6K2, IPMK, IPO11, IPO13, IPO4, IPO5, IPO7, IPO8, IPO9, IPPK, IQANK1, IQCB1, IQCC, IQCE, IQCH, IQCJ, IQCJ-SCHIP1, IQCK, IQCM, IQCN, IQGAP1, IQGAP2,
IQGAP3, IQSEC1, IQSEC2, IQSEC3, IQUB, IRAG1, IRAK1, IRAK1BP1, IRAK2, IREB2, IRF1, IRF2, IRF2BP1, IRF2BP2, IRF2BPL, IRF3, IRF5, IRF6, IRF7, IRF9, IRGQ, IRS1, IRS2, IRS4, IRX1,
IRX2, IRX2-DT, IRX3, IRX4, IRX5, IRX6, ISCA1, ISCA2, ISCU, ISG15, ISG20, ISG20L2, ISL2, ISLR2, ISM1, ISOC1, ISOC2, IST1, ISY1, ISYNA1, ITCH, ITFG1, ITFG2, ITGA1, ITGA10,
ITGA11, ITGA2, ITGA2B, ITGA3, ITGA5, ITGA7, ITGA8, ITGA9, ITGAE, ITGAL, ITGAM, ITGAV, ITGAX, ITGB1, ITGB1BP1, ITGB1BP2, ITGB2, ITGB3BP, ITGB4, ITGB5, ITGB6, ITGB8, ITGBL1, ITIH4, ITIH5,
ITK, ITM2B, ITM2C, ITPA, ITPK1, ITPKB, ITPKC, ITPR1, ITPR2, ITPR3, ITPRID2, ITPRIP, ITPRIPL2, ITSN1, ITSN2, IVD, IVL, IVNS1ABP, IWS1, IZUMO1, IZUMO4, JADE1, JADE2, JADE3, JAG1,
JAG2, JAGN1, JAK1, JAK2, JAK3, JAKMIP1, JAKMIP2, JAM3, JARID2, JAZF1, JDP2, JKAMP, JMJD1C, JMJD4, JMJD6, JMJD7, JMJD8, JMY, JOSD1, JOSD2, JPH2, JPH4, JPT1, JPT2, JRK,
JRKL, JSRP1, JTB, JUN, JUNB, JUND, JUP, KALRN, KANK1, KANK2, KANK3, KANK4, KANSL1, KANSL1L, KANSL2, KANSL3, KANTR, KARS1, KAT14, KAT2B, KAT5, KAT6A, KAT6B, KAT7, KAT8,
KATNA1, KATNAL2, KATNB1, KATNBL1, KATNIP, KAZALD1, KAZN, KBTBD11, KBTBD2, KBTBD3, KBTBD4, KBTBD6, KBTBD7, KBTBD8, KCMF1, KCNA1, KCNA2, KCNA6, KCNA7, KCNAB1, KCNAB2, KCNB1, KCNC3, KCNC4, KCND1,
KCND2, KCND3, KCNE2, KCNE3, KCNE4, KCNF1, KCNG1, KCNG3, KCNH1, KCNH3, KCNH6, KCNH8, KCNIP1, KCNIP2, KCNIP3, KCNIP4, KCNJ1, KCNJ10, KCNJ11, KCNJ2, KCNJ3, KCNJ4, KCNJ5, KCNJ5-AS1, KCNK1,
KCNK10, KCNK12, KCNK15, KCNK2, KCNK3, KCNK5, KCNK6, KCNMA1, KCNMB2, KCNMB4, KCNN1, KCNN2, KCNN3, KCNN4, KCNQ1, KCNQ2, KCNQ3, KCNQ4, KCNQ5, KCNS3, KCNT1, KCNT2, KCNV1, KCP, KCTD1,
KCTD10, KCTD11, KCTD12, KCTD13, KCTD14, KCTD15, KCTD16, KCTD17, KCTD18, KCTD19, KCTD2, KCTD20, KCTD21, KCTD3, KCTD4, KCTD5, KCTD6, KCTD7, KCTD8, KCTD9, KDELR1, KDELR2, KDELR3, KDF1, KDM1A,
KDM1B, KDM2A, KDM2B, KDM3A, KDM3B, KDM4A, KDM4B, KDM4C, KDM4D, KDM5A, KDM5B, KDM5C, KDM6A, KDM6B, KDM7A, KDM8, KDR, KDSR, KEAP1, KGD4, KHDC1, KHDC4, KHDRBS1, KHDRBS2, KHDRBS3,
KHK, KHNYN, KHSRP, KIAA0040, KIAA0232, KIAA0319, KIAA0319L, KIAA0513, KIAA0586, KIAA0753, KIAA0825, KIAA0930, KIAA1143, KIAA1191, KIAA1217, KIAA1328, KIAA1549, KIAA1586, KIAA1671, KIAA1755, KIAA1958, KIAA2012, KIAA2013, KICS2, KIDINS220,
KIF11, KIF12, KIF13A, KIF13B, KIF14, KIF15, KIF16B, KIF17, KIF18A, KIF18B, KIF1A, KIF1B, KIF1C, KIF20A, KIF20B, KIF21A, KIF21B, KIF22, KIF23, KIF25, KIF26A, KIF26B, KIF27, KIF2A, KIF2C,
KIF3A, KIF3B, KIF3C, KIF4A, KIF5B, KIF5C, KIF6, KIF7, KIF9, KIFAP3, KIFBP, KIFC1, KIFC2, KIFC3, KIN, KIRREL1, KIRREL3, KISS1, KIT, KITLG, KIZ, KL, KLC1, KLC2, KLC3,
KLC4, KLF10, KLF11, KLF13, KLF15, KLF16, KLF2, KLF3, KLF4, KLF5, KLF6, KLF7, KLHDC1, KLHDC10, KLHDC2, KLHDC3, KLHDC4, KLHDC7A, KLHDC8A, KLHDC8B, KLHDC9, KLHL11, KLHL12, KLHL17, KLHL18,
KLHL2, KLHL20, KLHL21, KLHL22, KLHL23, KLHL24, KLHL25, KLHL26, KLHL27, KLHL28, KLHL29, KLHL3, KLHL32, KLHL33, KLHL35, KLHL36, KLHL38, KLHL4, KLHL40, KLHL41, KLHL42, KLHL5, KLHL7, KLHL8, KLHL9,
KLK10, KLK15, KLK5, KLK6, KLK8, KLK9, KLKB1, KLLN, KLRC1, KLRC2, KLRC4, KLRC4-KLRK1, KLRD1, KLRG1, KLRG2, KLRK1, KMO, KMT2A, KMT2B, KMT2C, KMT2D, KMT2E, KMT5A, KMT5B, KMT5C,
KNL1, KNOP1, KNSTRN, KNTC1, KPNA1, KPNA2, KPNA3, KPNA4, KPNA5, KPNA6, KPNA7, KPNB1, KPTN, KRABD1, KRABD2, KRABD3, KRABD4, KRABD5, KRAS, KRCC1, KREMEN1, KREMEN2, KRI1, KRIT1, KRR1,
KRT10, KRT10-AS1, KRT14, KRT15, KRT16, KRT17, KRT18, KRT19, KRT23, KRT3, KRT34, KRT4, KRT40, KRT5, KRT6A, KRT6B, KRT7, KRT75, KRT78, KRT79, KRT8, KRT80, KRT86, KRTAP1-5, KRTAP10-12,
KRTAP10-4, KRTAP10-5, KRTAP12-2, KRTAP2-3, KRTAP2-4, KRTAP20-4, KRTAP27-1, KRTAP3-1, KRTAP4-2, KRTAP4-4, KRTAP4-6, KRTAP4-7, KRTAP4-9, KRTAP5-10, KRTAP7-1, KRTCAP2, KRTCAP3, KRTDAP, KSR1, KSR2, KTI12, KTN1, KXD1, KY, KYAT1,
KYAT3, L1CAM, L1TD1, L2HGDH, L3HYPDH, L3MBTL1, L3MBTL2, L3MBTL4, LACC1, LACTB, LACTB2, LAD1, LAMA1, LAMA2, LAMA3, LAMA4, LAMA5, LAMB1, LAMB2, LAMB3, LAMB4, LAMC1, LAMC2, LAMC3, LAMP1,
LAMP2, LAMTOR1, LAMTOR2, LAMTOR3, LAMTOR4, LAMTOR5, LANCL1, LANCL2, LAP3, LAPTM4A, LAPTM4B, LARGE1, LARGE2, LARP1, LARP1B, LARP4, LARP4B, LARP6, LARP7, LARS1, LARS2, LAS1L, LASP1, LAT, LAT2,
LATS1, LATS2, LAX1, LAYN, LBH, LBHD1, LBR, LBX1, LBX2, LCA5, LCA5L, LCE1E, LCE3E, LCK, LCLAT1, LCMT1, LCMT2, LCN12, LCN2, LCN8, LCOR, LCORL, LCP1, LCP2, LCTL,
LDAF1, LDAH, LDB1, LDB2, LDB3, LDHA, LDHB, LDHC, LDHD, LDLR, LDLRAD3, LDLRAD4, LDLRAP1, LDOC1, LEAP2, LEF1, LEFTY1, LEFTY2, LEKR1, LEMD1, LEMD2, LEMD3, LENEP, LENG1, LENG8,
LEO1, LEPR, LEPROT, LEPROTL1, LETM1, LETM2, LETMD1, LFNG, LGALS1, LGALS12, LGALS3, LGALS3BP, LGALS7, LGALS8, LGALS9, LGALS9B, LGALS9C, LGALSL, LGI4, LGMN, LGR4, LGR6, LHCGR, LHFPL2, LHFPL3,
LHFPL5, LHFPL6, LHPP, LHX1, LHX2, LHX4, LHX6, LHX9, LIAS, LIAT1, LIF, LIFR, LIG1, LIG3, LIG4, LIMA1, LIMCH1, LIMD1, LIMD2, LIME1, LIMK1, LIMK2, LIMS1, LIMS2, LIN28A,
LIN37, LIN52, LIN54, LIN7B, LIN7C, LIN9, LINC02961, LINC03040, LINC03042, LINC03043, LINGO1, LINS1, LIPA, LIPE, LIPG, LIPH, LIPT1, LIPT2, LITAF, LITAFD, LIX1, LIX1L, LLGL1, LLGL2, LLPH,
LMAN1, LMAN1L, LMAN2, LMAN2L, LMBR1, LMBR1L, LMBRD1, LMBRD2, LMCD1, LMF1, LMF2, LMLN, LMNA, LMNB1, LMNB2, LMNTD1, LMNTD2, LMO3, LMO4, LMO7, LMOD1, LMTK1, LMTK2, LMTK3, LMX1B,
LNP1, LNPEP, LNPK, LNX1, LNX2, LOC100505841, LOC102723971, LOC102724159, LOC112694756, LOC402624, LOC441493, LOC730098, LONP1, LONP2, LONRF1, LONRF3, LOX, LOXHD1, LOXL1, LOXL2, LOXL4, LPAR1, LPAR2, LPAR5, LPAR6,
LPCAT1, LPCAT2, LPCAT3, LPCAT4, LPGAT1, LPIN1, LPIN2, LPIN3, LPP, LPXN, LRAT, LRATD1, LRATD2, LRBA, LRCH1, LRCH3, LRCH4, LRFN2, LRFN3, LRFN4, LRFN5, LRG1, LRGUK, LRIF1, LRIG1,
LRIG2, LRIG3, LRIT3, LRMDA, LRP1, LRP10, LRP11, LRP12, LRP1B, LRP2, LRP2BP, LRP3, LRP4, LRP5, LRP5L, LRP6, LRP8, LRPAP1, LRPPRC, LRR1, LRRC1, LRRC14, LRRC15, LRRC2, LRRC20,
LRRC23, LRRC24, LRRC25, LRRC27, LRRC28, LRRC3, LRRC32, LRRC34, LRRC36, LRRC37A3, LRRC37B, LRRC38, LRRC4, LRRC40, LRRC41, LRRC42, LRRC45, LRRC46, LRRC47, LRRC49, LRRC4B, LRRC4C, LRRC56, LRRC57, LRRC58,
LRRC59, LRRC63, LRRC7, LRRC71, LRRC74B, LRRC75B, LRRC8A, LRRC8B, LRRC8C, LRRC8D, LRRC8E, LRRC9, LRRCC1, LRRD1, LRRFIP1, LRRFIP2, LRRIQ1, LRRIQ3, LRRK1, LRRK2, LRRN1, LRRN2, LRRN3, LRRN4, LRRTM3,
LRRTM4, LRSAM1, LRTM1, LRTOMT, LRWD1, LSAMP, LSG1, LSM1, LSM10, LSM11, LSM12, LSM14A, LSM14B, LSM2, LSM3, LSM4, LSM5, LSM6, LSM7, LSM8, LSMEM1, LSP1, LSR, LSS, LTA4H,
LTAP1, LTB4R, LTBP1, LTBP2, LTBP3, LTBP4, LTBR, LTC4S, LTK, LTN1, LTO1, LTV1, LUC7L, LUC7L2, LUC7L3, LUM, LUZP1, LUZP2, LXN, LY6D, LY6E, LY6G5C, LY6G6E, LY6H, LY6K,
LY75, LY96, LYAR, LYL1, LYLDT1, LYN, LYNX1, LYPD1, LYPD2, LYPD3, LYPD4, LYPD5, LYPD6, LYPD6B, LYPLA1, LYPLA2, LYPLAL1, LYRM1, LYRM2, LYRM4, LYRM7, LYRM9, LYSET, LYSMD1, LYSMD2,
LYSMD3, LYSMD4, LYST, LYZL2, LYZL6, LZIC, LZTFL1, LZTR1, LZTS1, LZTS2, M1AP, M6PR, MAB21L3, MAB21L4, MACC1, MACF1, MACIR, MACO1, MACROD1, MACROD2, MACROH2A1, MACROH2A2, MAD1L1, MAD2L1, MAD2L1BP,
MAD2L2, MADCAM1, MADD, MAEA, MAF, MAF1, MAFA, MAFB, MAFF, MAFG, MAFK, MAG, MAGEB2, MAGEB3, MAGED1, MAGEF1, MAGEH1, MAGEL2, MAGI1, MAGI2, MAGI3, MAGIX, MAGOH, MAGOHB, MAGT1,
MAIP1, MAK, MAK16, MAL2, MALL, MALRD1, MALSU1, MALT1, MAMDC4, MAML1, MAML2, MAML3, MAMLD1, MAMSTR, MAN1A1, MAN1A2, MAN1B1, MAN1C1, MAN2A1, MAN2A2, MAN2B1, MAN2B2, MAN2C1, MANBA, MANBAL,
MANEA, MANEAL, MANF, MANSC1, MANSC4, MAOA, MAP1A, MAP1B, MAP1LC3B, MAP1LC3B2, MAP1S, MAP2, MAP2K1, MAP2K2, MAP2K3, MAP2K4, MAP2K5, MAP2K6, MAP2K7, MAP3K1, MAP3K10, MAP3K11, MAP3K12, MAP3K13, MAP3K14,
MAP3K15, MAP3K2, MAP3K20, MAP3K21, MAP3K3, MAP3K4, MAP3K5, MAP3K6, MAP3K7, MAP3K7CL, MAP3K8, MAP3K9, MAP4, MAP4K1, MAP4K2, MAP4K3, MAP4K4, MAP4K5, MAP6, MAP6D1, MAP7, MAP7D1, MAP7D2, MAP7D3, MAP9,
MAPDA, MAPK1, MAPK10, MAPK11, MAPK12, MAPK13, MAPK14, MAPK15, MAPK1IP1L, MAPK3, MAPK6, MAPK7, MAPK8, MAPK8IP1, MAPK8IP2, MAPK8IP3, MAPK9, MAPKAP1, MAPKAPK2, MAPKAPK3, MAPKAPK5, MAPKBP1, MAPRE1, MAPRE2, MAPRE3,
MAPT, MARCHF10, MARCHF2, MARCHF3, MARCHF4, MARCHF5, MARCHF6, MARCHF7, MARCHF8, MARCHF9, MARCKS, MARCKSL1, MARF1, MARK1, MARK2, MARK3, MARK4, MARS1, MARS2, MARVELD1, MARVELD2, MARVELD3, MASP1, MASP2, MAST1,
MAST2, MAST3, MAST4, MASTL, MAT2A, MAT2B, MATCAP1, MATCAP2, MATK, MATN1, MATN2, MATN3, MATR3, MAU2, MAVS, MAX, MAZ, MB, MBD1, MBD2, MBD3, MBD3L1, MBD4, MBD5, MBD6,
MBIP, MBLAC1, MBLAC2, MBNL1, MBNL3, MBOAT1, MBOAT2, MBOAT7, MBP, MBTD1, MBTPS1, MBTPS2, MC1R, MC3R, MC5R, MCAM, MCAT, MCC, MCCC1, MCCC2, MCEE, MCF2L, MCF2L2, MCFD2, MCIDAS,
MCL1, MCM10, MCM2, MCM3, MCM3AP, MCM4, MCM5, MCM6, MCM7, MCM8, MCM9, MCMBP, MCMDC2, MCOLN1, MCOLN2, MCOLN3, MCPH1, MCRIP1, MCRIP2, MCRS1, MCTP1, MCTP2, MCTS1, MCU, MCUB,
MCUR1, MDC1, MDFI, MDFIC, MDGA1, MDH1, MDH1B, MDH2, MDK, MDM2, MDM4, MDN1, MDP1, ME1, ME2, ME3, MEA1, MEAF6, MEAK7, MECOM, MECP2, MECR, MED1, MED10, MED11,
MED12, MED12L, MED13, MED13L, MED14, MED15, MED16, MED17, MED18, MED19, MED20, MED21, MED22, MED23, MED24, MED25, MED26, MED27, MED28, MED29, MED30, MED31, MED4, MED6, MED7,
MED8, MED9, MEF2A, MEF2B, MEF2C, MEF2D, MEFV, MEGF10, MEGF11, MEGF6, MEGF8, MEGF9, MEI1, MEIG1, MEIOC, MEIS1, MEIS2, MEIS3, MELK, MELTF, MEMO1, MEN1, MEOX1, MEPCE, MEPE,
MERTK, MESD, MESP1, MESP2, MEST, MET, METAP1, METAP1D, METAP2, METRN, METRNL, METTL1, METTL13, METTL14, METTL15, METTL16, METTL17, METTL18, METTL21A, METTL22, METTL23, METTL25, METTL25B, METTL26, METTL27,
METTL2A, METTL2B, METTL3, METTL4, METTL5, METTL6, METTL8, METTL9, MEX3A, MEX3B, MEX3C, MEX3D, MFAP1, MFAP2, MFAP3, MFAP3L, MFAP4, MFAP5, MFF, MFGE8, MFHAS1, MFN1, MFN2, MFNG, MFSD1,
MFSD11, MFSD12, MFSD2A, MFSD2B, MFSD6, MFSD6L, MFSD8, MGA, MGAM, MGAT1, MGAT2, MGAT3, MGAT4A, MGAT4B, MGAT5, MGAT5B, MGLL, MGME1, MGMT, MGP, MGRN1, MGST1, MGST2, MGST3, MIA2,
MIA3, MIB1, MIB2, MICAL1, MICAL2, MICAL3, MICALL1, MICALL2, MICB, MICOS10, MICOS10-NBL1, MICOS13, MICU1, MICU2, MICU3, MID1, MID1IP1, MID2, MIDEAS, MIDN, MIEF1, MIEF2, MIEN1, MIER1, MIER2,
MIER3, MIF, MIF4GD, MIGA1, MIGA2, MIIP, MILR1, MIMS1, MIMS2, MINAR1, MINDY1, MINDY2, MINDY3, MINDY4, MINK1, MINPP1, MIOS, MIOX, MIP, MIPEP, MIPOL1, MIR1915HG, MIR9-1HG, MIS12, MIS18A,
MIS18BP1, MISFA, MISO1, MISP, MISP3, MITD1, MITF, MIX23, MIXL1, MKI67, MKKS, MKLN1, MKNK1, MKNK2, MKRN1, MKRN2, MKRN2OS, MKS1, MKX, MLC1, MLEC, MLF1, MLF2, MLH1, MLH3,
MLIP, MLKL, MLLT1, MLLT10, MLLT6, MLPH, MLST8, MLX, MLXIP, MLYCD, MMAB, MMACHC, MMADHC, MME, MMP1, MMP10, MMP11, MMP13, MMP14, MMP15, MMP16, MMP17, MMP19, MMP2, MMP23B,
MMP24, MMP24OS, MMP25, MMP28, MMP3, MMP7, MMP9, MMRN2, MMS19, MMS22L, MMUT, MNAT1, MND1, MNMIP1, MNS1, MNT, MNX1, MOAP1, MOB1A, MOB1B, MOB3A, MOB3B, MOB3C, MOB4, MOBP,
MOCOS, MOCS1, MOCS2, MOCS3, MOGAT3, MOGS, MOK, MON1A, MON1B, MON2, MORC2, MORC3, MORC4, MORF4L1, MORF4L2, MORN1, MORN2, MORN3, MORN4, MORN5, MOSMO, MOSPD1, MOSPD2, MOSPD3, MOV10,
MOV10L1, MOXD1, MPC1, MPC2, MPDU1, MPDZ, MPG, MPHOSPH10, MPHOSPH6, MPHOSPH8, MPHOSPH9, MPI, MPIG6B, MPLKIP, MPND, MPP1, MPP2, MPP3, MPP4, MPP7, MPPE1, MPPED2, MPRIP, MPST, MPV17,
MPV17L, MPV17L2, MPZ, MPZL1, MPZL2, MPZL3, MRAS, MRC2, MRE11, MREG, MRFAP1, MRFAP1L1, MRGBP, MRGPRD, MRGPRX4, MRI1, MRM1, MRM2, MRM3, MRNIP, MROH1, MROH2B, MROH5, MROH6, MROH7

Transcription factor: SMAD3 (SMAD family member 3)
